Organism: Homo sapiens
Source: MSigDB 2026.2.Hs, GO biological process

Members (6):
- OSR2 (odd-skipped related transciption factor 2)
- NOG (noggin)
- EDNRA (endothelin receptor type A)
- GSC (goosecoid homeobox)
- TBX1 (T-box transcription factor 1)
- OSR1 (odd-skipped related transcription factor 1)

Gene set: GOBP_MIDDLE_EAR_MORPHOGENESIS
middle ear morphogenesis
Exact source: GO:0042474
